Organism: Homo sapiens
Source: GeneSigDB
Tissue: Colon
Study organism: Human
Platform: CodeLink_UniSet_Human_I_Bioarray
Source paper: PMID 16584549, Table21

Genes (11):
GP1BB, SERTAD1, PLAU, SPRR1B, SPRR1A, SFN, CDKN1A, DDB2, KRT17, RRM2, KRT6A

Signature: Colon_Xi06_11genes
Table 2. Overlapping genes between HCT-C18 (TS+) and HCT-C18 (TS-) cells affected by 5-FU treatment.
